ubiquitin protein ligase activity
Sus scrofa, Gene Ontology annotations

Catalysis of the transfer of ubiquitin to a substrate protein via the reaction X-ubiquitin + S = X + S-ubiquitin, where X is either an E2 or E3 enzyme, the X-ubiquitin linkage is a thioester bond, and the S-ubiquitin linkage is an amide bond: an isopeptide bond between the C-terminal glycine of ubiquitin and the epsilon-amino group of lysine residues in the substrate or, in the linear extension of ubiquitin chains, a peptide bond the between the C-terminal glycine and N-terminal methionine of ubiquitin residues.

Identifier: GO:0061630
Synonyms: protein ubiquitination activity; ubiquitin ligase activity
Parent terms: is a ubiquitin-protein transferase activity; is a ubiquitin-like protein ligase activity
Child terms with annotated genes: ubiquitin-ubiquitin ligase activity (13); histone ubiquitin ligase activity (8)
Aspect: molecular function
Evidence codes: EXP inferred from experiment; IBA biological aspect of ancestor; IEA electronic annotation; ISS sequence or structural similarity

Genes annotated directly (7):
- TRIM50 (tripartite motif containing 50): enables, IEA; IBA; ISS
- FBXW11 (F-box and WD repeat domain containing 11): contributes to, IEA
- ASB2 (ankyrin repeat and SOCS box containing 2): contributes to, IEA
- RNF114 (ring finger protein 114): enables, EXP PMID:31413123; IEA; IBA
- ASB1 (ankyrin repeat and SOCS box containing 1): contributes to, IEA
- ASB12 (ankyrin repeat and SOCS box containing 12): contributes to, IBA; IEA
- TRIM10 (tripartite motif containing 10): enables, IBA; IEA; ISS

Genes annotated directly: enables, IEA; IBA (153):
RNF8, FANCL, HECTD1, RNF25, TRIM69, RNF20, UBE3C, RLIM, UBR2, AREL1, ZNF598, TRIM63, MDM2, UBR1, RNFT2, HECW1, RNF220, RNF152, MGRN1, LTN1, ARIH2, HERC4, RNF183, RNF31, A0A287BH83,
RNF5, TRIM27, RNF43, PJA2, RNF180, NEURL1, TRIM33, TRIM6, TRIM3, RNF115, SH3RF3, PELI1, SH3RF2, SH3RF1, UBE3D, MIB2, RNF34, UBE3A, TRIM28, RNF41, KCMF1, MIB1, DTX4, TRIM52, UBE3B,
RNF125, PDZRN3, RNF167, TRIM41, HERC2, MKRN2, HECTD2, RNF181, PPIL2, PHF7, RNF40, DTX1, ANAPC11, TRIM39, CBLC, DTX3L, RNF138, TRIM21, ANKIB1, DTX3, RNF166, NOSIP, CBL, TRIM55, TRIM62,
BFAR, RNFT1, MSL2, MYLIP, TRIM13, AMFR, LOC100739840, TRIM45, RNF10, LOC102165807, NEURL1B, MARCHF1, TRAIP, PELI2, RAG1, ZNRF3, TBC1D9B, A0A286ZL75, TOPORS, TRIM24, RC3H1, TRIM32, NEDD4, HERC3, CBLL1,
TMEM129, WWP2, TRIM7, RNF144B, MKRN3, RNF157, RNF26, TRIM35, NEDD4L, RNF216, LIMK2, BRAP, TRIM17, CCNB1IP1, RNF217, RNF126, TRIM56, SHPRH, UHRF1, RING1, ZNRF2, UBR3, MYCBP2, RNF6, SMURF2,
XIAP, RC3H2, HUWE1, SIAH3, UHRF2, HECW2, TRIM2, RNF144A, NEURL3, RNF19B, RBCK1, MARCHF6, MARCHF8, RNF4, SYVN1, TRIP12, ARK2C, ARIH1, WWP1, BARD1, RNF13, TRIM72, SIAH2, DTX2, TRIM71,
RNF14, STUB1, COP1

Genes annotated directly: enables, IEA (100):
MARCHF2, UBOX5, RFFL, TRIM8, MEX3C, PPP1R11, RFWD3, TRIM9, MARCHF9, CNOT4, RAD18, PEX10, IRF2BPL, MAEA, TRIM36, RNF123, WSB1, PRPF19, NFX1, PRKN, CHFR, TRAF3, ZNFX1, RNF122, E4F1,
MKRN1, MID1, MARCHF4, LRSAM1, RNF111, MID2, VPS18, TRAF5, CUL3, MARCHF3, ARMC5, LNX1, DZIP3, FBXO4, TRIM40, MARCHF10, MUL1, NSMCE1, TRIM47, PELI3, RNF168, UBR7, TRIM23, RNF182, FBXO40,
TRIM65, RNF7, RBBP6, TRIM38, RNF169, RNF170, RMND5A, MARCHF11, UBE2O, TRIM37, TRAF2, HDAC6, RNF2, UBE4B, PIAS4, UBR5, A0A8D0NER3, TRAF4, PJA1, HACE1, BTRC, SIAH1, CBLB, HERC1, DCST1,
HLTF, RNF146, RNF112, UBE4A, HECTD3, FBXO30, BRCA1, PEX2, RAD54L2, TRAF7, JADE2, TRIM11, RNF135, ZFP91, ZSWIM2, TRAF3IP2, WDR24, ZNRF4, RMND5B, TRIM25, CDC42, MARCHF7, A0A287BQB1, UBE2D3, SMURF1

Genes annotated directly: enables, IBA (55):
- NEURL4 (neuralized E3 ubiquitin protein ligase 4)
- LOC733579 (tripartite motif protein TRIM5)
- GID4 (GID complex subunit 4 homolog)
- TRIM68 (tripartite motif containing 68)
- HERC6 (HECT and RLD domain containing E3 ubiquitin protein ligase family member 6)
- LOC100154127
- LOC106508184
- A0A5G2QG31
- A0A5G2R376
- RFPL4B (ret finger protein like 4B)
- RNF223 (ring finger protein 223)
- RNF227 (ring finger protein 227)
- LOC100512544 (butyrophilin subfamily 1 member A1)
- A0A5G2QLC1
- RNF44 (ring finger protein 44)
- TRIM44 (tripartite motif containing 44)
- RNF228 (ring finger protein 228)
- I3L8Y1
- ARK2N (arkadia (RNF111) N-terminal like PKA signaling regulator 2N)
- A0A8W4FNY7
- TRIM4 (tripartite motif containing 4)
- RNF215 (ring finger protein 215)
- C14H10orf90 (chromosome 14 C10orf90 homolog)
- LOC100622590 (putative inhibitor of apoptosis)
- LOC100519606 (ret finger protein-like 4A)
- NEURL2 (neuralized E3 ubiquitin protein ligase 2)
- TRIM66 (tripartite motif containing 66)
- TRIML2 (tripartite motif family like 2)
- A0A5G2QYW9
- BIRC2 (baculoviral IAP repeat containing 2)
- NAALAD2 (N-acetylated alpha-linked acidic dipeptidase 2)
- RNF121 (ring finger protein 121)
- LOC100737304 (tripartite motif-containing protein 75-like)
- F1S6C0
- RNF208 (ring finger protein 208)
- TRIM31 (tripartite motif containing 31)
- F1STP5
- BSPRY (B-box and SPRY domain containing)
- A0A5G2R0J5
- TRIM34 (tripartite motif containing 34)
- A0A5G2QZ51
- SHARPIN (SHANK associated RH domain interactor)
- LOC102158088 (NHL repeat-containing protein 3)
- A0A5G2QHU7
- A0A5G2RAY6
- LONRF1 (LON peptidase N-terminal domain and ring finger 1)
- TRIML1 (tripartite motif family like 1)
- LOC106504368 (butyrophilin subfamily 1 member A1-like)
- RNF145 (ring finger protein 145)
- A0A5G2QVZ7
- LOC100517524 (butyrophilin subfamily 1 member A1-like)
- A0A8W4FF37
- RNF150 (ring finger protein 150)
- RNF151 (ring finger protein 151)
- LONRF3 (LON peptidase N-terminal domain and ring finger 3)

Genes annotated directly: contributes to, IBA (7):
A0A286ZW56, A0A287AB25, ANAPC10, F1RI37, FBXO17, FBXO44, NCCRP1

Genes annotated directly: enables, IBA; IEA (13):
G2E3 MARCHF5 RNF11 LONRF2 RNF38 RBX1 HERC5 RNF139 RNF39 TRIM58 RNF149 UBR4 TRIM59

Genes annotated directly: enables, IEA; ISS; IBA (4):
RNF19A TRAF6 TRIM15 TRIM26

Further genes annotated to more specific terms (1):
UBE2K
